HYDROXYZINE
Homo sapiens, DGIdb

Targets (8):
- CYP1A2 (cytochrome P450 family 1 subfamily A member 2): DTC
- CYP2C19 (cytochrome P450 family 2 subfamily C member 19): DTC
- CYP2C9 (cytochrome P450 family 2 subfamily C member 9): DTC
- CYP2D6 (cytochrome P450 family 2 subfamily D member 6 (gene/pseudogene)): DTC
- CYP3A4 (cytochrome P450 family 3 subfamily A member 4): DTC
- CYP3A5 (cytochrome P450 family 3 subfamily A member 5): PharmGKB
- HRH1 (histamine receptor H1): inhibitor; GuideToPharmacology, TEND, TTD, TdgClinicalTrial
- KCNH2 (potassium voltage-gated channel subfamily H member 2): PharmGKB
